regulation of miRNA-mediated gene silencing
Homo sapiens, Harmonizome dataset GO Biological Process Annotations 2025

Link: http://amigo.geneontology.org/amigo/term/GO:0060964
Set type: biological process
Association: gene-biological process associations from curated gene annotations
Measurement: association by literature curation

Genes (8):
DND1, ELAVL1, FMR1, FXR1, PUM1, PUM2, TIAL1, ZFP36
